Organism: Caenorhabditis elegans
Source: Gene Ontology annotations
Aspect: biological process
Evidence codes: IBA biological aspect of ancestor

Genes annotated directly (1):
- vps-35 (Vacuolar protein sorting-associated protein 35): involved in, IBA

GO term: endosome to plasma membrane protein transport
The directed movement of proteins from the endosome to the plasma membrane in transport vesicles.
Identifier: GO:0099638
Parent terms: is a intracellular protein transport; is a endocytic recycling; is a establishment of protein localization to plasma membrane; is a protein localization to plasma membrane
